Organism: Homo sapiens
Source: miEAA, GO Annotations indirect mature

microRNAs (8):
- hsa-miR-135a-5p
- hsa-miR-203a-3p
- hsa-miR-205-5p
- hsa-miR-23b-3p
- hsa-miR-31-5p
- hsa-miR-33a-5p
- hsa-miR-33b-5p
- hsa-miR-34a-5p

microRNA set: regulation of caveolin-mediated endocytosis (GO:2001286)
